Organism: Xenopus tropicalis
Source: Alliance of Genome Resources disease annotations
Evidence codes: IEA electronic annotation

Associated genes (1):
- mkks (MKKS centrosomal shuttling protein): implicated via orthology, IEA based on MKKS (Hsa), Mkks (Mmu)

Disease: Bardet-Biedl syndrome 6
A Bardet-Biedl syndrome that has material basis in homozygous or compound heterozygous mutation in the MKKS gene on chromosome 20p12.
Identifier: DOID:0110128
Synonyms: BBS6
Parent terms: is a Bardet-Biedl syndrome
